# PMC3425429 F1

Organism: Homo sapiens
Source: Enrichr library PFOCR Pathways 2023
Set type: genes read from a pathway figure of a published paper
Resource: https://pfocr.wikipathways.org/

Genes (9):
FOXO1, HGF, IRS1, PDK1, PRLR, PTEN, RHEB, TPH1, TPH2

Study: PMC3425429
